Organism: Caenorhabditis elegans
Source: WormEnrichr library GO Biological Process GeneRIF Predicted zscore
Set type: genes predicted for the term from their co-expression with genes already linked to it

Genes (200):
isw-1 hat-1 unc-59 rcor-1 smc-6 K09E3.7 him-1 inx-22 chk-1 Y48G1C.8 pold-1 cpb-3 ccep-97 sna-2 cyk-4 vrk-1 Y14H12B.2 F52B5.2 mes-4 F41G3.6 F26G1.1 F46B6.5 cdc-5L T19H12.2 srgp-1
athp-1 rad-51 F33E11.3 glp-1 sup-17 gld-3 kin-4 him-17 lex-1 meg-4 bub-3 cyb-1 brf-1 pig-1 dna-2 mcm-10 kle-2 sas-1 C50B6.3 meg-1 hrde-1 hcp-6 mel-28 spn-4 ced-3
wago-1 F14D7.2 smgl-2 rmh-1 jhdm-1 sep-1 pole-1 mre-11 meg-3 top-2 ari-1.4 pid-3 nefr-1 ulp-2 tba-1 rif-1.1 egg-3 cdt-2 zyg-12 ced-9 set-21 emb-5 lin-65 rfc-3 pola-1
pqn-59 hcp-4 rga-3 psf-3 sumv-1 Y24F12A.1 mrg-1 F14H3.5 C50F2.2 drsh-1 ctf-4 Y119C1A.1 npp-5 cdl-1 dscc-1 gpd-1 phf-10 citk-2 orc-4 mlh-1 lin-54 mei-1 tim-1 pcn-1 tbp-1
mut-7 cfp-1 meg-2 hira-1 efl-1 npp-14 snpc-1.2 T24D1.2 ubr-5 act-2 T07C4.3 nemp-1 puf-6 skp-1 H04D03.2 npp-10 zwl-1 mes-1 rict-1 lin-35 hcp-1 mcm-4 dnsn-1 fsn-1 rpb-3
sun-1 gsox-1 trcs-2 spd-2 ztf-8 rnr-1 orc-3 wdr-5.3 unc-71 athp-2 orc-1 ubq-1 smc-3 ergo-1 npp-8 swsn-2.2 tbb-1 dsh-2 dut-1 wapl-1 C08F8.3 ulp-1 D2030.8 imb-2 ani-1
wee-1.3 dsb-2 ifet-1 cdc-25.1 mig-5 W03C9.2 mcm-3 smc-4 npp-21 F40F8.11 gon-4 cdk-1 zif-1 C49F5.6 usip-1 lem-4 tbc-2 apr-1 tdpt-1 T05F1.2 mcm-7 zen-4 snpc-4 lag-1 sin-3
mex-1 W06B4.1 F23D12.2 plk-1 spt-16 K12D12.5 ints-7 oops-1 icp-1 Y77E11A.7 daf-18 hsr-9 nasp-2 mcm-2 swsn-7 mip-2 klp-19 scc-1 hcf-1 npp-3 F10E9.3 picc-1 crml-1 hrpf-2 mbtr-1

Gene list: meiosis II (GO:0007135)
